# FTL

Organism: Homo sapiens
Source: miEAA, miRTarBase mature

microRNAs (2):
- hsa-miR-133a-3p
- hsa-miR-16-5p
